# PD229398

Organism: Homo sapiens
Source: Probes & Drugs

Targets (14):
- NPSR1 (neuropeptide S receptor 1): biochemical pActivity 4.9
- ALOX15 (arachidonate 15-lipoxygenase): biochemical pActivity 4.6
- NR2E3 (nuclear receptor subfamily 2 group E member 3): biochemical pActivity 5.46
- TDP1 (tyrosyl-DNA phosphodiesterase 1): biochemical pActivity 4.7
- TGR: biochemical pActivity 4.4
- KDM4E (lysine demethylase 4E): biochemical pActivity 4.7
- RORC (RAR related orphan receptor C): biochemical pActivity 4.97
- HPGD (15-hydroxyprostaglandin dehydrogenase): biochemical pActivity 4.4
- NCOR2 (nuclear receptor corepressor 2): biochemical pActivity 5.43
- GAA (alpha glucosidase): biochemical pActivity 4.5
- HSD17B10 (hydroxysteroid 17-beta dehydrogenase 10): biochemical pActivity 4.8
- MAPT (microtubule associated protein tau): biochemical pActivity 6.25
- ALDH1A1 (aldehyde dehydrogenase 1 family member A1): biochemical pActivity 4.45
- PPARG (peroxisome proliferator activated receptor gamma): biochemical pActivity 5.43
